# unspecified (part 8 of 13)

Organism: Danio rerio
Source: Alliance of Genome Resources curated wild-type expression
Aspect: zebrafish anatomy

Annotation with this anatomy term indicates that a structure was not specified by the author.

Genes expressed here, continued:
- ophn1: (Cleavage:4-cell, RNA in situ); (Blastula:128-cell, RNA in situ); 32 more
- mrps30 (mitochondrial ribosomal protein S30): (Pharyngula:Prim-25, RNA in situ); (Segmentation:5-9 somites, RNA in situ); 32 more
- pals1b (protein associated with LIN7 1, MAGUK p55 family member b): (Segmentation:20-25 somites, RNA in situ); (Pharyngula:Prim-5, RNA in situ); 32 more
- nhp2: (Gastrula:90%-epiboly, RNA in situ); (Gastrula:Shield, RNA in situ); 4 more
- fbxo30b: (Blastula:Dome, RNA in situ); (Hatching:Long-pec, RNA in situ); 32 more
- abhd2a: (Blastula:256-cell, RNA in situ); (Cleavage:4-cell, RNA in situ); 32 more
- cbx2: (Segmentation:5-9 somites, northern) PMID:12051733; (Gastrula:90%-epiboly, northern) PMID:12051733; 14 more
- zc3h7a: (Hatching:Long-pec, RNA in situ); (Gastrula:50%-epiboly, RNA in situ); 32 more
- cks1b: (Segmentation:1-4 somites, RNA in situ); (Blastula:30%-epiboly, RNA in situ); 32 more
- map3k4: (Cleavage:64-cell, RNA in situ); (Zygote:1-cell, RNA in situ); 32 more
- med15: (Gastrula:Bud, RNA in situ); (Blastula:Oblong, RNA in situ); 32 more
- kmt2e: (Pharyngula:High-pec, RNA in situ); (Gastrula:50%-epiboly, RNA in situ); 32 more
- ppp2r1bb: (Blastula:High, RNA in situ); (Blastula:128-cell, RNA in situ); 32 more
- id:ibd2187 (id:ibd2187): (Segmentation:5-9 somites, RNA in situ)
- im:7144850: (Gastrula:50%-epiboly, RNA in situ); (Pharyngula:Prim-15, RNA in situ); 32 more
- dnaja3b: (Pharyngula:High-pec, RNA in situ); (Gastrula:50%-epiboly, RNA in situ); 32 more
- apoa4b.1: (Pharyngula:High-pec, RNA in situ); (Hatching:Long-pec, RNA in situ)
- rbpja: (Blastula:Sphere, RNA in situ) PMID:14550536; (Cleavage:16-cell, RNA in situ) PMID:14550536; 24 more
- xab2: (Cleavage:64-cell, RNA in situ); (Blastula:256-cell, RNA in situ); 32 more
- im:7153168: (Blastula:30%-epiboly, RNA in situ); (Blastula:Dome, RNA in situ); 32 more
- tpma: (Segmentation:5-9 somites, RNA in situ) PMID:11493543; (Pharyngula:Prim-5, RNA in situ) PMID:12782624
- npy8ar: (Pharyngula:High-pec, RT-PCR) PMID:15891072; (Pharyngula:Prim-15, RT-PCR) PMID:15891072; 6 more
- upf1 (UPF1 RNA helicase and ATPase): (Pharyngula:Prim-5, RNA in situ); (Gastrula:Bud, RNA in situ); 32 more
- si:ch211-147k10.6: (Blastula:Dome, RNA in situ); (Cleavage:32-cell, RNA in situ); 32 more
- ngfb: (Adult, RT-PCR) PMID:14572460
- slc39a6: (Gastrula:Shield, RNA in situ) PMID:15129296
- mybbp1a: (Gastrula:75%-epiboly, RNA in situ); (Gastrula:Bud, RNA in situ); 4 more
- mrpl48: (Zygote:1-cell, RNA in situ); (Cleavage:4-cell, RNA in situ); 32 more
- pax5: (Segmentation:14-19 somites, RNA in situ) PMID:12917294
- tgif1 (TGFB-induced factor homeobox 1): (Pharyngula:Prim-5, RNA in situ); (Pharyngula:Prim-15, RNA in situ); 32 more
- narf: (Blastula:Oblong, RNA in situ); (Blastula:Dome, RNA in situ); 32 more
- im:7149212: (Blastula:Oblong, RNA in situ); (Segmentation:1-4 somites, RNA in situ); 32 more
- pdcd10b: (Gastrula:Bud, RNA in situ); (Segmentation:1-4 somites, RNA in situ); 32 more
- cog2: (Hatching:Long-pec, RNA in situ); (Blastula:High, RNA in situ); 32 more
- usp4 (ubiquitin specific peptidase 4): (Blastula:512-cell, RNA in situ); (Pharyngula:High-pec, RNA in situ); 32 more
- ankrd22: (Segmentation:10-13 somites, RNA in situ); (Hatching:Pec-fin, RNA in situ); 32 more
- prmt7: (Gastrula:75%-epiboly, RNA in situ); (Hatching:Pec-fin, RNA in situ); 32 more
- loxl2b: (Segmentation:10-13 somites, RNA in situ) PMID:17543297; (Segmentation:5-9 somites, RNA in situ) PMID:17543297
- im:7150319: (Cleavage:64-cell, RNA in situ); (Hatching:Long-pec, RNA in situ); 32 more
- psen1: (Pharyngula:Prim-5, western) PMID:12941610; (Cleavage:64-cell, RNA in situ); 38 more
- slc66a3: (Blastula:High, RNA in situ); (Segmentation:10-13 somites, RNA in situ); 32 more
- ascl1a: (Segmentation:10-13 somites, RNA in situ) PMID:12702659; (Pharyngula:Prim-15, RNA in situ) PMID:15056614; 10 more
- ctslb: (Segmentation:10-13 somites, RNA in situ) PMID:14729574; (Larval:Protruding-mouth, RNA in situ); 15 more
- top2b: (Gastrula:75%-epiboly, RNA in situ); (Gastrula:Bud, RNA in situ); 32 more
- tpp1: (Cleavage:4-cell, RNA in situ); (Segmentation:14-19 somites, RNA in situ); 32 more
- plp2b: (Gastrula:Bud, RNA in situ); (Gastrula:50%-epiboly, RNA in situ); 4 more
- snx4: (Pharyngula:Prim-5, RNA in situ); (Pharyngula:Prim-15, RNA in situ); 5 more
- hs6st2: (Hatching:Long-pec, RNA in situ) PMID:12782624; (Gastrula:Germ-ring, RNA in situ) PMID:12782624; 2 more
- pex5: (Blastula:High, RNA in situ); (Gastrula:90%-epiboly, RNA in situ); 32 more
- anxa1a: (Blastula:Dome, RT-PCR) PMID:17703193; (Adult, northern) PMID:12799347; 11 more
- nr2f2: (Pharyngula:Prim-5, cDNA clone) PMID:8541212; (Segmentation:5-9 somites, RNA in situ) PMID:8541212; 8 more
- cep19: (Blastula:128-cell, RNA in situ); (Hatching:Long-pec, RNA in situ); 32 more
- im:7141803 (im:7141803): (Segmentation:10-13 somites, RNA in situ); (Blastula:Oblong, RNA in situ); 32 more
- heyl: (Pharyngula:Prim-5, RNA in situ) PMID:14593478; (Segmentation:20-25 somites, RNA in situ) PMID:14593478; 1 more
- tmem117: (Pharyngula:Prim-5, RNA in situ); (Hatching:Pec-fin, RNA in situ); 32 more
- htatsf1: (Blastula:128-cell, RNA in situ); (Cleavage:4-cell, RNA in situ); 32 more
- mpz (myelin protein zero): (Larval:Protruding-mouth, RNA in situ) PMID:12528184; (Larval:Day 6, RNA in situ) PMID:12528184; 9 more
- optc (opticin): (Hatching:Long-pec, RNA in situ); (Gastrula:Shield, RNA in situ); 5 more
- im:7151640: (Segmentation:10-13 somites, RNA in situ); (Segmentation:14-19 somites, RNA in situ); 32 more
- copg2: (Segmentation:1-4 somites, RNA in situ); (Pharyngula:High-pec, RNA in situ); 32 more
- im:6906574: (Hatching:Pec-fin, RNA in situ); (Blastula:Dome, RNA in situ); 32 more
- robo4: (Gastrula:75%-epiboly, RNA in situ) PMID:15849270
- crygm2c: (Adult, mass spec) PMID:18449354
- rgmb: (Pharyngula:Prim-25, northern) PMID:14985445; (Cleavage:16-cell, northern) PMID:14985445; 8 more
- sephs1: (Cleavage:2-cell, RNA in situ); (Blastula:1k-cell, RNA in situ); 32 more
- tnnt3b: (Segmentation:14-19 somites, RT-PCR) PMID:12761854; (Larval:Days 14-20, RT-PCR) PMID:12761854; 21 more
- ubald1a: (Segmentation:20-25 somites, RNA in situ); (Segmentation:5-9 somites, RNA in situ); 32 more
- acyp1: (Gastrula:90%-epiboly, RNA in situ); (Cleavage:64-cell, RNA in situ); 32 more
- spry4: (Segmentation:10-13 somites, RNA in situ) PMID:11861475; (Gastrula:Shield, RNA in situ) PMID:17322405; 32 more
- mlpha: (Blastula:Sphere, RNA in situ); (Segmentation:20-25 somites, RNA in situ); 32 more
- fabp3: (Adult, RNA in situ) PMID:12869198; (Adult, RT-PCR) PMID:12869198; 1 more
- dnaja: (Gastrula:50%-epiboly, RNA in situ); (Gastrula:Bud, RNA in situ); 4 more
- psme2: (Zygote:1-cell, RNA in situ); (Gastrula:75%-epiboly, RNA in situ); 32 more
- clec19a: (Segmentation:14-19 somites, RNA in situ)
- me3: (Segmentation:1-4 somites, RNA in situ); (Segmentation:5-9 somites, RNA in situ); 2 more
- mydgf: (Hatching:Long-pec, RNA in situ); (Gastrula:75%-epiboly, RNA in situ); 32 more
- vox: (Gastrula:Germ-ring, RNA in situ); (Blastula:High, RNA in situ) PMID:11064422; 22 more
- im:7153121: (Segmentation:1-4 somites, RNA in situ); (Gastrula:Bud, RNA in situ); 32 more
- dio2: (Blastula:Dome, RNA in situ); (Blastula:256-cell, RNA in situ); 32 more
- hdlbpa: (Segmentation:26+ somites, RNA in situ); (Cleavage:2-cell, RNA in situ); 38 more
- ppp1r3b: (Segmentation:26+ somites, RNA in situ); (Gastrula:Bud, RNA in situ); 32 more
- ergic2: (Zygote:1-cell, RNA in situ); (Cleavage:2-cell, RNA in situ); 32 more
- hhatla: (Segmentation:1-4 somites, RNA in situ); (Blastula:1k-cell, RNA in situ); 32 more
- ythdf1: (Blastula:Oblong, RNA in situ); (Pharyngula:High-pec, RNA in situ); 32 more
- cpsf4: (Gastrula:90%-epiboly, RNA in situ); (Gastrula:50%-epiboly, RNA in situ); 32 more
- rhbg (Rh family B glycoprotein): (Pharyngula:Prim-5, RNA in situ) PMID:17387144
- plek: (Pharyngula:High-pec, RNA in situ); (Hatching:Long-pec, RNA in situ)
- scrt1b (scratch family zinc finger 1b): (Larval:Day 5, RNA in situ)
- lsm4: (Blastula:Oblong, RNA in situ); (Cleavage:4-cell, RNA in situ); 32 more
- znf346: (Blastula:Sphere, RNA in situ); (Segmentation:10-13 somites, RNA in situ); 32 more
- b3gnt5a: (Blastula:30%-epiboly, immunohistochemistry) PMID:14579371; (Blastula:30%-epiboly, RNA in situ) PMID:14579371; 8 more
- adprs (ADP-ribosylserine hydrolase): (Pharyngula:Prim-15, RNA in situ); (Gastrula:75%-epiboly, RNA in situ); 32 more
- anxa1b: (Gastrula:Shield, RNA in situ) PMID:12799347; (Blastula:Dome, RT-PCR) PMID:17703193
- im:7143346: (Segmentation:10-13 somites, RNA in situ); (Gastrula:Bud, RNA in situ); 32 more
- gskip: (Hatching:Pec-fin, RNA in situ); (Pharyngula:High-pec, RNA in situ); 32 more
- abcf3: (Pharyngula:Prim-25, RNA in situ); (Blastula:30%-epiboly, RNA in situ); 32 more
- snd1: (Hatching:Long-pec, RNA in situ); (Gastrula:75%-epiboly, RT-PCR) PMID:12753931; 48 more
- ypel5: (Pharyngula:Prim-5, RNA in situ); (Pharyngula:Prim-25, RNA in situ); 32 more
- hspe1: (Pharyngula:Prim-5, western) PMID:11525241; (Cleavage:4-cell, northern) PMID:11525241; 17 more
- supt3h: (Blastula:512-cell, RNA in situ); (Cleavage:32-cell, RNA in situ); 32 more
- gid8b: (Pharyngula:Prim-5, RNA in situ); (Segmentation:20-25 somites, RNA in situ); 5 more
- cldna: (Pharyngula:Prim-5, RNA in situ) PMID:12668634
- gdpd4b (glycerophosphodiester phosphodiesterase domain containing 4b): (Gastrula:Germ-ring, RNA in situ); (Blastula:Dome, RNA in situ); 32 more
- snrpd1 (small nuclear ribonucleoprotein D1 polypeptide): (Zygote:1-cell, RNA in situ); (Gastrula:Shield, RNA in situ); 32 more
- slc30a1a (solute carrier family 30 member 1a): (Segmentation:5-9 somites, RNA in situ); (Gastrula:75%-epiboly, RNA in situ); 7 more
- zgc:113135 (zgc:113135): (Gastrula:Germ-ring, RNA in situ); (Blastula:512-cell, RNA in situ); 32 more
- paip2b: (Hatching:Pec-fin, RNA in situ); (Blastula:Dome, RNA in situ); 32 more
- mfap1: (Pharyngula:Prim-25, RNA in situ); (Blastula:Dome, RNA in situ); 32 more
- tex10: (Blastula:30%-epiboly, RNA in situ); (Segmentation:20-25 somites, RNA in situ); 32 more
- lhx1b: (Pharyngula:Prim-5, RNA in situ) PMID:10821754
- dnaja2a: (Blastula:Sphere, RNA in situ); (Blastula:30%-epiboly, RNA in situ); 33 more
- figla: (Larval:Days 21-29, RT-PCR) PMID:14579378; (Adult, RT-PCR) PMID:14579378; 1 more
- jade1: (Cleavage:32-cell, RNA in situ); (Blastula:1k-cell, RNA in situ); 32 more
- id:ibd5038: (Segmentation:5-9 somites, RNA in situ)
- ptgdsb.2: (Gastrula:Bud, RNA in situ); (Segmentation:14-19 somites, RNA in situ); 2 more
- scamp2: (Cleavage:16-cell, RNA in situ); (Hatching:Pec-fin, RNA in situ); 32 more
- im:7159868: (Blastula:256-cell, RNA in situ); (Pharyngula:High-pec, RNA in situ); 32 more
- slc39a7: (Hatching:Pec-fin, RNA in situ); (Pharyngula:High-pec, RNA in situ); 32 more
- nptna: (Hatching:Long-pec, RNA in situ); (Pharyngula:High-pec, RNA in situ)
- id:ibd2217 (id:ibd2217): (Segmentation:14-19 somites, RNA in situ); (Gastrula:Shield, RNA in situ)
- im:7150253: (Cleavage:64-cell, RNA in situ); (Blastula:Dome, RNA in situ); 32 more
- im:7139913: (Cleavage:8-cell, RNA in situ); (Pharyngula:High-pec, RNA in situ); 32 more
- slc25a55a: (Blastula:512-cell, RNA in situ); (Gastrula:50%-epiboly, RNA in situ); 32 more
- trappc13: (Pharyngula:High-pec, RNA in situ); (Hatching:Long-pec, RNA in situ)
- im:7138857: (Segmentation:20-25 somites, RNA in situ); (Segmentation:26+ somites, RNA in situ); 32 more
- grna: (Larval:Protruding-mouth, RNA in situ) PMID:16277664
- npc2.1: (Hatching:Long-pec, RNA in situ); (Pharyngula:High-pec, RNA in situ)
- im:7145526: (Pharyngula:Prim-15, RNA in situ); (Blastula:30%-epiboly, RNA in situ); 32 more
- flt4: (Pharyngula:Prim-5, RNA in situ) PMID:14710191; (Pharyngula:Prim-5, RNA in situ) PMID:12110173; 5 more
- bcas2: (Segmentation:1-4 somites, RNA in situ); (Segmentation:10-13 somites, RNA in situ); 7 more
- epha3: (Gastrula:Shield, RNA in situ) PMID:10381569; (Gastrula:Bud, RNA in situ) PMID:10381569; 1 more
- hipk2: (Pharyngula:Prim-15, RNA in situ); (Pharyngula:High-pec, RNA in situ); 5 more
- incenp: (Gastrula:50%-epiboly, RNA in situ); (Gastrula:Shield, RNA in situ); 4 more
- eif4a2: (Hatching:Long-pec, RNA in situ); (Cleavage:2-cell, RNA in situ); 4 more
- slc25a24: (Pharyngula:Prim-25, RNA in situ); (Pharyngula:Prim-15, RNA in situ)
- utp11: (Blastula:Oblong, RNA in situ); (Pharyngula:High-pec, RNA in situ); 32 more
- slit3: (Segmentation:20-25 somites, RNA in situ) PMID:12702661; (Hatching:Long-pec, RNA in situ) PMID:12702661; 1 more
- pcgf6: (Segmentation:14-19 somites, RNA in situ); (Gastrula:Shield, RNA in situ); 32 more
- hsdl2: (Zygote:1-cell, RNA in situ); (Blastula:Dome, RNA in situ); 32 more
- tars1: (Segmentation:14-19 somites, RNA in situ)
- sinhcafl: (Blastula:High, RNA in situ); (Gastrula:75%-epiboly, RNA in situ); 32 more
- sf3b1: (Blastula:High, RNA in situ); (Segmentation:1-4 somites, RNA in situ); 32 more
- yrk: (Segmentation:14-19 somites, RT-PCR) PMID:15937927
- npm1a: (Gastrula:Shield, RNA in situ); (Gastrula:50%-epiboly, RNA in situ); 4 more
- fgf10a: (Gastrula:75%-epiboly, RNA in situ); (Gastrula:90%-epiboly, RNA in situ); 4 more
- wu:fj82e07: (Blastula:30%-epiboly, RNA in situ)
- snx6: (Cleavage:4-cell, RNA in situ); (Segmentation:1-4 somites, RNA in situ); 32 more
- akap1b: (Gastrula:Shield, RNA in situ); (Gastrula:90%-epiboly, RNA in situ); 4 more
- prkra: (Pharyngula:Prim-25, RNA in situ); (Zygote:1-cell, RNA in situ); 32 more
- lft2 (lefty2): (Segmentation:20-25 somites, RNA in situ) PMID:12368263; (Segmentation:20-25 somites, RNA in situ) PMID:17442698; 1 more
- pnkd: (Hatching:Pec-fin, RNA in situ); (Segmentation:26+ somites, RNA in situ); 32 more
- cap1: (Larval:Protruding-mouth, RNA in situ); (Segmentation:1-4 somites, RNA in situ) PMID:15380064; 4 more
- eif5b: (Segmentation:5-9 somites, RNA in situ); (Hatching:Pec-fin, RNA in situ); 32 more
- gpx4b: (Segmentation:1-4 somites, RNA in situ); (Segmentation:5-9 somites, RNA in situ); 2 more
- sqor: (Segmentation:20-25 somites, RNA in situ); (Gastrula:75%-epiboly, RNA in situ); 32 more
- tp53: (Cleavage:32-cell, RT-PCR); (Hatching:Long-pec, RNA in situ) PMID:16322560; 31 more
- psmd4a: (Blastula:128-cell, RNA in situ); (Blastula:Dome, RNA in situ); 32 more
- tmem150ab (transmembrane protein 150Ab): (Cleavage:4-cell, RNA in situ); (Blastula:Oblong, RNA in situ); 32 more
- acvr1l: (Pharyngula:Prim-25, RNA in situ) PMID:11222140; (Pharyngula:Prim-25, RNA in situ); 83 more
- pcdh2a30: (Adult, RT-PCR) PMID:15475161
- trim47: (Pharyngula:High-pec, RNA in situ); (Gastrula:Germ-ring, RNA in situ); 32 more
- ldha: (Pharyngula:Prim-5, RNA in situ) PMID:19304954
- taf7: (Gastrula:Germ-ring, RNA in situ); (Segmentation:26+ somites, RNA in situ); 32 more
- fam50a: (Blastula:Sphere, RNA in situ); (Cleavage:64-cell, RNA in situ); 32 more
- gtf2a1: (Cleavage:64-cell, RNA in situ); (Pharyngula:Prim-15, RNA in situ); 32 more
- slc2a11b: (Larval:Protruding-mouth, RNA in situ) PMID:19458281
- im:7139743: (Segmentation:26+ somites, RNA in situ); (Cleavage:2-cell, RNA in situ); 32 more
- im:7145408: (Gastrula:Germ-ring, RNA in situ); (Blastula:Oblong, RNA in situ); 32 more
- ech1: (Blastula:128-cell, RNA in situ); (Gastrula:Bud, RNA in situ); 32 more
- robo3: (Gastrula:90%-epiboly, western) PMID:16129585; (Gastrula:Germ-ring, western) PMID:16129585; 21 more
- zgc:91850: (Hatching:Long-pec, RNA in situ); (Pharyngula:High-pec, RNA in situ)
- neff1: (Segmentation:14-19 somites, RNA in situ)
- b3gnt3.1: (Pharyngula:High-pec, RNA in situ); (Cleavage:64-cell, RNA in situ); 32 more
- nrp2b: (Segmentation:14-19 somites, RNA in situ); (Segmentation:14-19 somites, RNA in situ) PMID:15183303; 12 more
- waslb (WASP like actin nucleation promoting factor b): (Pharyngula:Prim-25, RNA in situ); (Segmentation:26+ somites, RNA in situ); 5 more
- trdmt1 (tRNA aspartic acid methyltransferase 1): (Gastrula:90%-epiboly, RNA in situ); (Segmentation:26+ somites, RNA in situ); 32 more
- timm10b: (Blastula:Sphere, RNA in situ); (Gastrula:50%-epiboly, RNA in situ); 32 more
- ch25hl1.1: (Hatching:Long-pec, RNA in situ); (Pharyngula:Prim-25, RNA in situ); 32 more
- mrgbp: (Gastrula:50%-epiboly, RNA in situ); (Segmentation:26+ somites, RNA in situ); 32 more
- sb:cb951: (Gastrula:90%-epiboly, RNA in situ); (Gastrula:Shield, RNA in situ); 4 more
- ezh2: (Pharyngula:Prim-5, RNA in situ); (Gastrula:50%-epiboly, RNA in situ); 11 more
- myhz2: (Larval:Protruding-mouth, RT-PCR) PMID:12412043; (Larval:Days 14-20, RT-PCR) PMID:12412043; 9 more
- ilk: (Segmentation:10-13 somites, RNA in situ); (Hatching:Long-pec, RNA in situ); 32 more
- kntc1: (Gastrula:Bud, RNA in situ); (Blastula:128-cell, RNA in situ); 32 more
- spi1b: (Segmentation:14-19 somites, RNA in situ) PMID:15621534; (Segmentation:14-19 somites, RNA in situ) PMID:11468162; 8 more
- rad9a: (Blastula:30%-epiboly, RNA in situ); (Gastrula:Shield, RNA in situ); 32 more
- cdk5rap3: (Pharyngula:Prim-5, RNA in situ); (Segmentation:14-19 somites, RNA in situ); 1 more
- tmem45b: (Blastula:High, RNA in situ); (Blastula:Oblong, RNA in situ); 32 more
- nanos3: (Segmentation:1-4 somites, RNA in situ) PMID:15068797; (Pharyngula:Prim-5, RNA in situ) PMID:15031112; 3 more
- guf1 (GTP binding elongation factor GUF1): (Gastrula:90%-epiboly, RNA in situ); (Gastrula:75%-epiboly, RNA in situ); 32 more
- ppp2r3c: (Blastula:512-cell, RNA in situ); (Blastula:Oblong, RNA in situ); 32 more
- ppp4ca: (Segmentation:14-19 somites, RNA in situ); (Segmentation:5-9 somites, RNA in situ); 32 more
- cops2: (Larval:Day 5, RNA in situ)
- scn4ab: (Cleavage:2-cell, RT-PCR) PMID:16615064; (Cleavage:2-cell, RNA in situ) PMID:16615064
- syap1: (Blastula:128-cell, RNA in situ); (Segmentation:1-4 somites, RNA in situ); 32 more
- zgc:56106: (Hatching:Pec-fin, RNA in situ); (Blastula:Sphere, RNA in situ); 32 more
- plppr2a (phospholipid phosphatase related 2a): (Segmentation:5-9 somites, RNA in situ); (Segmentation:10-13 somites, RNA in situ); 1 more
- hnrnpa1a: (Segmentation:14-19 somites, RNA in situ); (Blastula:Oblong, RNA in situ); 32 more
- ssbp3b: (Pharyngula:Prim-5, RNA in situ); (Segmentation:10-13 somites, RNA in situ); 32 more
- foxa2: (Pharyngula:Prim-5, RNA in situ) PMID:11922991; (Pharyngula:Prim-5, RNA in situ) PMID:8589433; 14 more
- pkd2 (polycystic kidney disease 2): (Blastula:Dome, RNA in situ) PMID:17360770
- myl7: (Larval:Day 4, RNA in situ) PMID:14573521; (Segmentation:20-25 somites, RNA in situ) PMID:15175246; 12 more
- foxc1b: (Pharyngula:Prim-5, RNA in situ); (Segmentation:5-9 somites, RNA in situ); 2 more
- birc2: (Zygote:1-cell, RNA in situ); (Gastrula:90%-epiboly, RNA in situ); 32 more
- s100pbp: (Cleavage:4-cell, RNA in situ) PMID:16129886; (Blastula:1k-cell, RNA in situ) PMID:16129886
- porcnl: (Cleavage:4-cell, RNA in situ); (Pharyngula:Prim-5, RNA in situ); 32 more
- lhx5: (Segmentation:14-19 somites, RNA in situ) PMID:7649385; (Gastrula:Bud, RNA in situ) PMID:7649385; 13 more
- ppm1da: (Gastrula:Bud, RNA in situ); (Blastula:Dome, RNA in situ); 32 more
- guca1aa: (Adult, RT-PCR) PMID:15486694; (Larval:Protruding-mouth, RNA in situ) PMID:15081370
- fntb: (Blastula:Dome, RNA in situ); (Zygote:1-cell, RNA in situ); 32 more
- tspan15: (Gastrula:Shield, RNA in situ); (Blastula:256-cell, RNA in situ); 32 more
- im:7137232: (Pharyngula:Prim-25, RNA in situ); (Gastrula:75%-epiboly, RNA in situ); 32 more
- nrcamb: (Blastula:Sphere, RNA in situ); (Gastrula:75%-epiboly, RNA in situ); 32 more
- kxd1 (KxDL motif containing 1): (Gastrula:Bud, RNA in situ); (Hatching:Pec-fin, RNA in situ); 32 more
- gng3: (Segmentation:1-4 somites, RT-PCR) PMID:11378305; (Gastrula:Shield, RT-PCR) PMID:11378305; 10 more
- polr3a: (Gastrula:Bud, RNA in situ); (Cleavage:64-cell, RNA in situ); 32 more
- lyrm1: (Hatching:Pec-fin, RNA in situ); (Pharyngula:Prim-25, RNA in situ); 32 more
- zmym4.1: (Pharyngula:Prim-5, RNA in situ); (Cleavage:8-cell, RNA in situ); 32 more
- blcap: (Pharyngula:High-pec, RNA in situ); (Gastrula:Bud, RNA in situ); 12 more
- im:7140550: (Pharyngula:Prim-15, RNA in situ); (Blastula:High, RNA in situ); 32 more
- npdc1a: (Pharyngula:Prim-15, RNA in situ); (Pharyngula:High-pec, RNA in situ); 2 more
- sb:cb743: (Gastrula:50%-epiboly, RNA in situ); (Segmentation:5-9 somites, RNA in situ); 8 more
- im:7138919: (Blastula:256-cell, RNA in situ); (Segmentation:26+ somites, RNA in situ); 32 more
- poll (polymerase (DNA directed), lambda): (Cleavage:16-cell, RNA in situ); (Segmentation:1-4 somites, RNA in situ); 32 more
- im:7138717: (Hatching:Long-pec, RNA in situ); (Blastula:High, RNA in situ); 32 more
- plekha1a: (Cleavage:8-cell, RNA in situ); (Segmentation:20-25 somites, RNA in situ); 32 more
- agtr2: (Segmentation:10-13 somites, RNA in situ); (Hatching:Long-pec, RNA in situ); 32 more
- hook3: (Gastrula:Shield, RNA in situ); (Cleavage:4-cell, RNA in situ); 32 more
- fundc2 (fun14 domain containing 2): (Gastrula:50%-epiboly, RNA in situ); (Pharyngula:Prim-15, RNA in situ); 32 more
- nr5a1a: (Pharyngula:High-pec, RNA in situ) PMID:12885566; (Pharyngula:Prim-5, RT-PCR) PMID:11178880; 9 more
- aldh18a1: (Blastula:30%-epiboly, RNA in situ); (Cleavage:2-cell, RNA in situ); 3 more
- cebp1: (Gastrula:90%-epiboly, RNA in situ) PMID:11313249; (Adult, cDNA clone) PMID:11313249; 2 more
- bfb: (Adult, cDNA clone) PMID:9874500
- gna13a: (Pharyngula:Prim-5, RNA in situ) PMID:15928205; (Hatching:Long-pec, RNA in situ) PMID:15928205
- pex16: (Gastrula:Shield, RNA in situ); (Segmentation:5-9 somites, RNA in situ); 32 more
- im:7144989: (Segmentation:14-19 somites, RNA in situ); (Cleavage:8-cell, RNA in situ); 32 more
- capza1a: (Blastula:30%-epiboly, RNA in situ); (Segmentation:26+ somites, RNA in situ); 32 more
- klf17: (Gastrula:Bud, RNA in situ) PMID:11025220; (Pharyngula:Prim-5, northern) PMID:11025220; 16 more
- cdc7: (Gastrula:90%-epiboly, RNA in situ); (Cleavage:2-cell, RNA in situ); 32 more
- pspc1: (Pharyngula:Prim-5, RNA in situ); (Segmentation:1-4 somites, RNA in situ); 32 more
- hsf1 (heat shock transcription factor 1): (Larval:Protruding-mouth, western) PMID:12210118; (Segmentation:14-19 somites, RNA in situ) PMID:11477707; 2 more
- dennd2db: (Segmentation:5-9 somites, RNA in situ); (Blastula:128-cell, RNA in situ); 32 more
- cuedc2: (Segmentation:26+ somites, RNA in situ); (Blastula:30%-epiboly, RNA in situ); 32 more
- jkamp: (Segmentation:1-4 somites, RNA in situ); (Pharyngula:Prim-5, RNA in situ); 32 more
- rpl28: (Gastrula:50%-epiboly, RNA in situ); (Blastula:30%-epiboly, RNA in situ); 32 more
- sdhc (succinate dehydrogenase complex, subunit C, integral membrane protein): (Gastrula:Shield, RNA in situ); (Cleavage:2-cell, RNA in situ); 32 more
- ran: (Blastula:1k-cell, RNA in situ); (Gastrula:Germ-ring, RNA in situ); 32 more
- tbl1xr1b: (Gastrula:Germ-ring, RNA in situ); (Cleavage:2-cell, RNA in situ); 32 more
- brd8b: (Segmentation:10-13 somites, RNA in situ); (Segmentation:1-4 somites, RNA in situ); 1 more
- grcc10: (Cleavage:64-cell, RNA in situ); (Cleavage:8-cell, RNA in situ); 32 more
- im:7144880 (im:7144880): (Cleavage:4-cell, RNA in situ); (Blastula:1k-cell, RNA in situ); 32 more
- nicn1: (Blastula:512-cell, RNA in situ); (Cleavage:16-cell, RNA in situ); 32 more
- pomgnt1: (Gastrula:Shield, RNA in situ); (Blastula:Dome, RNA in situ); 32 more
- chic2: (Gastrula:Bud, RNA in situ); (Segmentation:10-13 somites, RNA in situ); 32 more
- vamp7: (Cleavage:64-cell, RNA in situ); (Blastula:256-cell, RNA in situ); 32 more
- zc3h14: (Pharyngula:Prim-15, RNA in situ); (Segmentation:1-4 somites, RNA in situ); 32 more
- dtd2: (Blastula:1k-cell, RNA in situ); (Segmentation:5-9 somites, RNA in situ); 32 more
- esrrga: (Segmentation:20-25 somites, RNA in situ) PMID:15088146; (Pharyngula:Prim-25, RNA in situ) PMID:15088146; 2 more
- mbd1a: (Hatching:Pec-fin, RNA in situ); (Cleavage:16-cell, RNA in situ); 32 more
- hadhb: (Segmentation:20-25 somites, RNA in situ); (Gastrula:50%-epiboly, RNA in situ); 32 more
- adh8b: (Larval:Day 6, RT-PCR) PMID:15231826; (Larval:Day 5, RT-PCR) PMID:15231826; 1 more
- rab6a: (Cleavage:2-cell, RNA in situ); (Blastula:Dome, RNA in situ); 32 more
- snap25b: (Pharyngula:Prim-15, RNA in situ) PMID:24034702
- si:ch211-222l21.1: (Gastrula:Bud, RNA in situ)
- mgp: (Larval:Day 6, RNA in situ) PMID:16458082
- ddi2: (Cleavage:16-cell, RNA in situ); (Gastrula:Shield, RNA in situ); 32 more
- cth: (Blastula:High, RNA in situ); (Blastula:Dome, RNA in situ); 32 more
- ighmbp2: (Blastula:1k-cell, RNA in situ); (Blastula:256-cell, RNA in situ); 32 more
- tsen15: (Blastula:Sphere, RNA in situ); (Blastula:High, RNA in situ); 32 more
- iqcb1: (Blastula:256-cell, RNA in situ); (Gastrula:Germ-ring, RNA in situ); 32 more
- pcsk6: (Segmentation:5-9 somites, RNA in situ); (Cleavage:64-cell, RNA in situ); 32 more
- ppp1cbl: (Segmentation:10-13 somites, RNA in situ); (Segmentation:1-4 somites, RNA in situ); 32 more
- tnfrsfa: (Adult, northern) PMID:11399482; (Adult, cDNA clone) PMID:11399482
- im:7144773: (Zygote:1-cell, RNA in situ); (Segmentation:14-19 somites, RNA in situ); 32 more
- mylk4b: (Cleavage:8-cell, RNA in situ); (Pharyngula:Prim-25, RNA in situ); 32 more
- tmem106a: (Segmentation:10-13 somites, RNA in situ); (Gastrula:Shield, RNA in situ); 32 more
- zpr1: (Blastula:Dome, RNA in situ); (Hatching:Long-pec, RNA in situ); 32 more
- zgc:174877: (Gastrula:Bud, RNA in situ); (Gastrula:75%-epiboly, RNA in situ); 32 more
- csnk2a1: (Blastula:30%-epiboly, RNA in situ); (Gastrula:Shield, RNA in situ); 32 more
- anxa1c: (Larval:Protruding-mouth, RNA in situ) PMID:12799347; (Pharyngula:Prim-5, RNA in situ) PMID:12799347
- acana: (Segmentation:26+ somites, RNA in situ); (Zygote:1-cell, RNA in situ); 32 more
- ube2g1b: (Segmentation:5-9 somites, RNA in situ); (Blastula:30%-epiboly, RNA in situ); 32 more
- psmd11b: (Gastrula:Bud, RNA in situ); (Hatching:Pec-fin, RNA in situ); 32 more
- pebp1: (Cleavage:32-cell, RNA in situ); (Segmentation:20-25 somites, RNA in situ); 32 more
- bmal1b: (Adult, nuclease protection assay) PMID:12354100
- rps25: (Cleavage:4-cell, RNA in situ); (Blastula:Oblong, RNA in situ); 32 more
- fgf8a: (Blastula:30%-epiboly, RNA in situ) PMID:16775002; (Blastula:30%-epiboly, RNA in situ) PMID:22949504; 87 more
- med27: (Gastrula:Germ-ring, RNA in situ); (Segmentation:1-4 somites, RNA in situ); 32 more
- im:7146140: (Hatching:Pec-fin, RNA in situ); (Blastula:Dome, RNA in situ); 32 more
- fmr1: (Blastula:1k-cell, RNA in situ); (Blastula:512-cell, RNA in situ); 32 more
- gadd45aa (growth arrest and DNA damage inducible alpha a): (Segmentation:5-9 somites, RNA in situ); (Segmentation:10-13 somites, RNA in situ); 1 more
- etv5b: (Gastrula:Germ-ring, RNA in situ) PMID:16775002; (Segmentation:5-9 somites, RNA in situ) PMID:15221377; 8 more
- mmp13a.1: (Segmentation:14-19 somites, RT-PCR) PMID:15937927
- fth1a: (Segmentation:20-25 somites, RNA in situ); (Pharyngula:Prim-5, RNA in situ); 32 more
- six3b: (Pharyngula:Prim-25, RNA in situ) PMID:10049354; (Segmentation:1-4 somites, RNA in situ) PMID:9545529; 20 more
- isoc2: (Cleavage:8-cell, RNA in situ); (Segmentation:5-9 somites, RNA in situ); 32 more
- zgc:153993: (Pharyngula:High-pec, RNA in situ); (Blastula:128-cell, RNA in situ); 32 more
- im:7145733: (Gastrula:Shield, RNA in situ); (Gastrula:50%-epiboly, RNA in situ); 32 more
- ahcyl1: (Pharyngula:Prim-5, RNA in situ); (Segmentation:14-19 somites, RNA in situ); 8 more
- loxl3b: (Segmentation:5-9 somites, RNA in situ) PMID:17543297; (Segmentation:10-13 somites, RNA in situ) PMID:17543297
- brpf1: (Blastula:30%-epiboly, RNA in situ); (Pharyngula:Prim-5, RNA in situ); 32 more
- xbp1: (Hatching:Long-pec, RNA in situ) PMID:14612568
- sec13: (Gastrula:Bud, RNA in situ); (Gastrula:75%-epiboly, RNA in situ); 4 more
- dcaf7: (Segmentation:5-9 somites, RNA in situ); (Gastrula:90%-epiboly, RNA in situ); 32 more
- im:7146137: (Blastula:256-cell, RNA in situ); (Blastula:1k-cell, RNA in situ); 32 more
- cdca7a: (Gastrula:Bud, RNA in situ); (Gastrula:Shield, RNA in situ); 4 more
- slc7a6 (solute carrier family 7 member 6): (Segmentation:5-9 somites, RNA in situ); (Gastrula:Bud, RNA in situ)
- lama4: (Gastrula:Bud, RNA in situ) PMID:16321372
- ccnt2b: (Cleavage:64-cell, RNA in situ); (Cleavage:32-cell, RNA in situ); 32 more
- sdf2: (Cleavage:32-cell, RNA in situ); (Gastrula:75%-epiboly, RNA in situ); 32 more
- fam113: (Cleavage:8-cell, RNA in situ); (Blastula:Dome, RNA in situ); 32 more
- nfkbib: (Hatching:Long-pec, RNA in situ); (Pharyngula:High-pec, RNA in situ); 1 more
- ndufv1: (Gastrula:Bud, RNA in situ); (Pharyngula:Prim-25, RNA in situ); 32 more
- hspbp1: (Segmentation:20-25 somites, RNA in situ); (Cleavage:8-cell, RNA in situ); 32 more
- im:7141661: (Segmentation:14-19 somites, RNA in situ)
- im:7136452: (Hatching:Long-pec, RNA in situ); (Gastrula:75%-epiboly, RNA in situ); 32 more
- ndufab1b: (Segmentation:26+ somites, RNA in situ); (Blastula:512-cell, RNA in situ); 32 more
- im:7152297: (Segmentation:20-25 somites, RNA in situ); (Pharyngula:Prim-5, RNA in situ); 1 more
- sec11a: (Pharyngula:Prim-5, RNA in situ); (Gastrula:Shield, RNA in situ); 32 more
- spdl1: (Segmentation:14-19 somites, RNA in situ)
- ptgdsb.1: (Hatching:Long-pec, RT-PCR) PMID:17000094; (Gastrula:Shield, RT-PCR) PMID:17000094; 17 more
- mbd3a: (Gastrula:50%-epiboly, RNA in situ); (Segmentation:10-13 somites, RNA in situ); 32 more
- pfdn2: (Hatching:Pec-fin, RNA in situ); (Segmentation:5-9 somites, RNA in situ); 32 more
- mapre3b: (Pharyngula:Prim-25, RNA in situ); (Cleavage:32-cell, RNA in situ); 32 more
- khdrbs1b: (Gastrula:Shield, RNA in situ); (Segmentation:14-19 somites, RNA in situ); 5 more
- pcdh10a: (Larval:Day 5, RNA in situ)
- spag7: (Segmentation:20-25 somites, RNA in situ); (Pharyngula:High-pec, RNA in situ); 32 more
- fsta (follistatin a): (Larval:Day 5, RNA in situ) PMID:11578872; (Hatching:Long-pec, RNA in situ) PMID:11578872; 3 more
- mob2a: (Gastrula:Germ-ring, RNA in situ); (Segmentation:10-13 somites, RNA in situ); 32 more
- rpl7: (Gastrula:Germ-ring, RNA in situ); (Blastula:128-cell, RNA in situ); 32 more
- phf12a: (Pharyngula:Prim-5, RNA in situ); (Cleavage:8-cell, RNA in situ); 8 more
- snx27b: (Blastula:Dome, RNA in situ); (Cleavage:4-cell, RNA in situ); 32 more
- im:7136971: (Cleavage:16-cell, RNA in situ); (Pharyngula:Prim-5, RNA in situ); 32 more

Identifier: ZFA:0001093
Parent terms: is a independent continuant; is a zebrafish anatomical entity
